# Weiss-Kruszka Syndrome

Organism: Homo sapiens
Source: Orphanet rare diseases and associated genes

A rare genetic multiple congenital anomalies/dysmorphic syndrome with variable intellectual disability characterized by abnormal head shape/metopic ridging and facial dysmorphism (which may include arched eyebrows, ptosis, downslanting palpebral fissures, epicanthal folds, and short upturned nose). Many patients present variable global developmental delay and/or autism spectrum disorder. Additional reported features are cardiac, skeletal, or urogenital anomalies. Brain imaging may show agenesis of the corpus callosum.

Associated genes (1):
- ZNF462 (zinc finger protein 462): disease-causing germline mutation(s), PMID:28513610

Identifier: ORPHA:502430
Parent terms: is a Rare disorder with ptosis; is a Multiple congenital anomalies/dysmorphic syndrome-intellectual disability; is a Genetic multiple congenital anomalies/dysmorphic syndrome-intellectual disability
